NFIL3 (nuclear factor, interleukin 3 regulated)
Homo sapiens, TFLink, small-scale evidence

Targets (11):
- APP (amyloid beta precursor protein): inferred by curator [TRRUST]; PMID 22947103, 29087512
- AREG (amphiregulin): inferred by curator [TRRUST]; PMID 1620116, 29087512
- EREG (epiregulin): inferred by curator [TRRUST]; PMID 1620116, 29087512
- HPGD (15-hydroxyprostaglandin dehydrogenase): inferred by curator [TRRUST]; PMID 1620116, 29087512
- IFNG (interferon gamma): inferred by curator [TRRUST]; PMID 7565758, 29087512
- IL1B (interleukin 1 beta): chromatin immunoprecipitation assay, electrophoretic mobility shift assay, inferred by curator [GTRD, HTRI, TRRUST]; PMID 22900683, 29087512, 27924024, 8547328
- IL3 (interleukin 3): inferred by curator [IntAct_via_DoRothEA]; PMID 7565758, 24234451
- PGR (progesterone receptor): inferred by curator [TRRUST]; PMID 1620116, 29087512
- PTGS2 (prostaglandin-endoperoxide synthase 2): inferred by curator [TRRUST]; PMID 1620116, 29087512
- TNFSF10 (TNF superfamily member 10): inferred by curator [TRRUST]; PMID 29087512, 23630076
- VWF (von Willebrand factor): inferred by curator [TRRUST]; PMID 29087512, 15498853
